Organism: Sus scrofa
Source: Gene Ontology annotations
Aspect: molecular function
Evidence codes: IBA biological aspect of ancestor; IDA direct assay; IEA electronic annotation; ISS sequence or structural similarity

Genes annotated directly (7):
- ADGB (androglobin): enables, IEA
- CAPN1 (calpain 1): enables, IDA PMID:15640140; IEA; IBA; ISS
- CAPN2 (calpain 2): enables, IEA; IBA; ISS
- CAPN3 (calpain 3): enables, IEA; ISS; IBA
- CAPN7 (calpain 7): enables, IEA
- CAPN9 (calpain 9): enables, IEA
- CAPNS1 (calpain small subunit 1): enables, IDA PMID:15640140; IEA

Genes annotated directly: enables, IEA; IBA (8):
- CAPN10 (calpain 10)
- CAPN8 (calpain 8)
- CAPN12 (calpain 12)
- CAPN14 (calpain 14)
- CAPN5 (calpain 5)
- CAPN15 (calpain 15)
- CAPN13 (calpain 13)
- CAPN11 (calpain 11)

Shown not to apply (1):
- CAPN6 (calpain 6): enables, IBA

GO term: calcium-dependent cysteine-type endopeptidase activity
Catalysis of the hydrolysis of nonterminal peptide bonds in a polypeptide chain by a mechanism using a cysteine residue at the enzyme active center, and requiring the presence of calcium.
Identifier: GO:0004198
Parent terms: is a cysteine-type endopeptidase activity
